Organism: Homo sapiens
Source: ChEA3 tissue library, ovary
Content: genes co-expressed with the factor in samples of this tissue

Co-expressed genes (300):
MTCYBP5, RP11-157G21.2, RP1-34L19.1, RP11-1166P10.1, RP11-359I18.1, AC092646.1, RP11-822E23.4, EXOSC3P2, SOX5P1, TSEN2P1, RP1-48J14.1, PROP1, FGL2, ACTN4P2, OR4Q2, TPRX1P1, RPL12P5, PPP1R11P2, RP3-389A20.2, RP11-96J15.1, VN1R20P, TSNAX, RP11-130L8.3, HOXC12, HMGB1P35,
KRT18P67, COX6A2, BRD7P1, TAS2R4, CH507-210P18.3, RP11-597A11.3, LEUTX, CRIPTOP7, RBMS1P1, TAS2R60, RP4-604A21.1, TRAV21, CYP4F35P, MTND5P16, RP5-892F13.2, USP17L21, AC103564.6, SLC9A4, CCDC187, RP11-462H3.2, AC026248.1, RP11-613E4.5, METTL21EP, GAB1, GU182352.1,
LPAR6, NDUFA9P1, GHSR, SGCG, TP53TG3E, RP11-534L6.3, RP11-101E5.7, RP11-586D19.1, VDAC1P12, RP11-566K11.2, TP53TG3C, SMAD9, RP11-33I11.3, YTHDC1, GDI2P2, REL, LUC7L2, PNMA5, RP11-363H12.1, HS1BP3, EIF4EP5, RP11-480G7.2, SIGLEC22P, ENTPD4, CDK15,
RP11-144O23.22, AC115115.4, RP11-568J23.1, OSTF1P1, SIRT4, OR8B7P, RP11-120K18.3, GS1-115G20.2, AC073850.6, USP17L17, RPL13AP6, OR1H1P, RP11-75L1.2, FFAR4, AC113404.1, ZNF614, FYRD1, OR5A2, GLRX3P2, IGLV1-50, RP11-276H19.4, RNF125, CTD-2132N18.3, AC069513.1, DCAF8,
SS18L1, SRL, EEF1A1P32, ATP5F1AP10, ATP5MC1P7, VGLL3, DYNLL1P3, SCAND2P, RASGEF1A, RP11-807E13.3, HLA-W, IL17RA, CTC-543D15.1, DNAH2, AC092646.2, WDR82P1, RP11-312J18.3, SMARCE1P5, TPRXL, RP11-14J7.7, ZNF620, LRRC37A15P, KCTD9P4, MTRF1LP2, RP11-1360M22.10,
GBGT1, TCEAL2, RP11-325M4.2, MYMK, BNIP5, L34079.2, RP11-146N23.1, ANXA2P1, RP11-478L17.1, RANP7, PIGV, ARAP1, RAP1AP, ARSFP1, CTD-2014N11.1, OR51B4, UCMA, PSMG4, CTSL3P, RAD17P1, C22orf39, OR7E105P, RP11-531F16.3, RP11-552O4.2, OR5J1P,
MED6, PLEKHG3, KRT16P4, PHB1P8, SLX9P1, NCR2, AC087499.7, RP1-281H8.3, RP11-451O13.1, FRRS1L, AKR1B15, SRP68P2, NUDT10, RP11-297L17.6, RNF215, DBN1, WWP1P1, SCIMP, SUMO1P4, RP3-341D10.1, ZBTB37, SLC6A4, AP000925.2, UBE2NP1, MTMR7,
SLFNL1, RP11-84O12.2, CFAP53, AC027612.1, RPS3AP24, MARCHF1, RP11-90H3.2, AC012501.3, MTM1, RP11-2J18.1, TREML1, RPL23AP21, RP11-411B10.4, NPM1P27, RP11-756P10.3, RP11-346J10.3, GJA4, ZNF611, RP4-562J12.1, USP17L5, VPS41, ST13P15, GPR65, UBE2V1P2, SYF2P2,
OR13E1P, RP11-334A14.2, USP17L27, USP17L28, USP17L29, USP17L30, RPL21P43, IZUMO2, KRT8P29, MOXD1, DNAH17, AP1B1P1, NUFIP1P1, AC008850.3, CLEC3B, NIPA2P1, OR4F13P, USP17L12, TNRC18P1, MYO15A, FATE1, IFT54, FKBP4P1, CDKAL1, OR5BN1P,
ZNF354A, PSAT1P1, AP000687.1, RP11-673D15.8, ANKRD17, IGLV2-34, KIR2DS5, PTGES3P4, RP1-228P16.7, CTD-2272G21.1, RP11-613M10.9, TCP11L2, CTD-3105H18.18, ZNF136, FAM166AP2, ALG1L8P, RPS4XP13, KRTAP5-7, LLNLF-176F2.1, HSD3B7, KDM3A, DNAL1, IGLV4-60, RGS8, RP11-134N8.2,
SPEM1, RPS4XP10, MRPS14, CFAP144, TAF5L, RP4-635A23.4, KDM2B, ENPP7P6, RABEPK, PPP1R12A, CTA-440B3.1, ALOX15B, RPS24P6, LYPLA2P1, BSND, CCT6P4, TPT1P13, ANKDD1A, RP11-78E6.1, ORAI2, RTN3P1, ZNF280D, AP000721.4, TAF9BP1, ZNF674,
PMS2P9, TRIM69, PDCD6IPP1, KRT8P48, OR56A4, ROBO2P1, OR5W1P, LYVE1, NLRP5, FER1L5, ZNF566, RP4-775D17.1, RP11-185O21.1, CTD-2355J17.2, RP11-124L9.6, OR5G4P, HPS4, GABRA2, RP11-864N7.1, BCL2L2, PROSER3, CTD-2272G21.3, NEXN, CCDC122, CTD-2351A8.1

Transcription factor: ZFP14 (ZFP14 zinc finger protein)
